Set: regulation of rig-i signaling pathway
Species: Homo sapiens
Database: Harmonizome dataset GO Biological Process Annotations 2015
Description: Any process that modulates the frequency, rate or extent of the series of molecular signals generated as a consequence of the cytoplasmic pattern recognition receptor (PRR) RIG-1 (also known as DDX58) binding to viral RNA. (Gene Ontology, GO_0039535)
Link: http://amigo.geneontology.org/amigo/term/GO:0039535
Set type: biological process

Genes (9):
- DHX58 (DExH-box helicase 58)
- BIRC3 (baculoviral IAP repeat containing 3)
- BIRC2 (baculoviral IAP repeat containing 2)
- C1QBP (complement C1q binding protein)
- TRIM15 (tripartite motif containing 15)
- NLRX1 (NLR family member X1)
- DDX60 (DExD/H-box helicase 60)
- USP17L2 (ubiquitin specific peptidase 17 like family member 2)
- ANKRD17 (ankyrin repeat domain 17)
